# Chromosome 5

Organism: Rattus norvegicus
Source: miEAA, miRBase Chromosomes precursor

microRNAs (23):
rno-mir-101a rno-mir-200a rno-mir-200b rno-mir-207 rno-mir-3084b rno-mir-30c-1 rno-mir-30e rno-mir-31a rno-mir-31b rno-mir-32 rno-mir-34a rno-mir-3548 rno-mir-3583 rno-mir-378b rno-mir-429 rno-mir-455 rno-mir-6215 rno-mir-6332 rno-mir-6333 rno-mir-761 rno-mir-872 rno-mir-873 rno-mir-876
